nad-dependent protein deacetylase activity
Homo sapiens, Harmonizome dataset GO Molecular Function Annotations 2015

Catalysis of the removal of one or more acetyl groups from a protein, requiring NAD. (Gene Ontology, GO_0034979)

Link: http://amigo.geneontology.org/amigo/term/GO:0034979
Set type: molecular function

Genes (17):
- HDAC1 (histone deacetylase 1)
- HDAC10 (histone deacetylase 10)
- HDAC11 (histone deacetylase 11)
- HDAC2 (histone deacetylase 2)
- HDAC3 (histone deacetylase 3)
- HDAC4 (histone deacetylase 4)
- HDAC5 (histone deacetylase 5)
- HDAC6 (histone deacetylase 6)
- HDAC7 (histone deacetylase 7)
- HDAC8 (histone deacetylase 8)
- HDAC9 (histone deacetylase 9)
- SIRT1 (sirtuin 1)
- SIRT2 (sirtuin 2)
- SIRT3 (sirtuin 3)
- SIRT4 (sirtuin 4)
- SIRT6 (sirtuin 6)
- SIRT7 (sirtuin 7)
